Organism: Homo sapiens
Source: Gene Ontology annotations
Aspect: molecular function
Evidence codes: IDA direct assay; IEA electronic annotation; IGI genetic interaction; IMP mutant phenotype; ISS sequence or structural similarity

Genes annotated directly (11):
- TMEM237 (transmembrane protein 237): enables, IMP (has input SLC52A3) PMID:30892938
- SUMO1 (small ubiquitin like modifier 1): enables, ISS (occurs in heart; has input ATP2A2)
- ATP1B1 (ATPase Na+/K+ transporting subunit beta 1): enables, IDA (has input ATP1A1; has input ATP1A2; has input ATP1A3) PMID:10636900; IGI with ATP1A2 (occurs in plasma membrane; has input ATP1A2; occurs in sodium:potassium-exchanging ATPase complex) PMID:18728015; IGI with ATP1A2 (occurs in sperm; occurs in sodium:potassium-exchanging ATPase complex; has input ATP1A2) PMID:20100892; IDA (has input ATP1A2) PMID:23954377
- HFE (homeostatic iron regulator): enables, IGI with TF, B2M, UniProtKB:Q07891, TFR2 (has input TFR2) PMID:18353247
- PDZK1 (PDZ domain containing 1): enables, IDA (has input SLC22A5) PMID:15523054
- ACE2 (angiotensin converting enzyme 2): enables, IGI with SLC6A20 (has input SLC6A20; part of positive regulation of L-proline import across plasma membrane) PMID:25534429
- STK39 (serine/threonine kinase 39): enables, ISS (has input SLC12A2); IEA
- CLTRN (collectrin, amino acid transport regulator): enables, IGI with SLC6A20 (has input SLC6A20; part of positive regulation of L-proline import across plasma membrane) PMID:25534429
- ATP1B3 (ATPase Na+/K+ transporting subunit beta 3): enables, IDA (has input ATP1A1; has input ATP1A2; has input ATP1A3) PMID:10636900
- WNK3 (WNK lysine deficient protein kinase 3): enables, IDA (has input SLC12A3; occurs in nephron; has input SLC12A1; occurs in nephron) PMID:16275913
- ATP1B2 (ATPase Na+/K+ transporting subunit beta 2): enables, IDA (has input ATP1A1; has input ATP1A2; has input ATP1A3) PMID:10636900

Further genes annotated to more specific terms (19):
ABCC9 ACTN2 AKAP9 AKT1 ANK2 ANK3 ARFGAP2 CACHD1 FHL1 GNB1 GNG2 LRRC26 LRRC38 LRRC52 LRRC55 NHERF1 PRKACA RANGRF SMDT1

GO term: transporter activator activity
Binds to and increases the activity of a transporter.
Identifier: GO:0141109
Parent terms: is a molecular function activator activity; is a transporter regulator activity
Child terms with annotated genes: channel activator activity (19)
